C-22 sterol desaturase (NADPH) activity
Schizosaccharomyces pombe, Gene Ontology annotations

Catalysis of the reaction: 5-dehydroepisterol + H+ + NADPH + O2 = ergosta-5,7,22,24(28)-tetraen-3beta-ol + 2 H2O + NADP+. This reaction is the introduction of a double bond between the C-22 and C-23 carbons of certain sterols. Also converts sitosterol and 24-epi-campesterol to stigmasterol and brassicasterol, respectively.

Identifier: GO:0000249
Parent terms: is a sterol desaturase activity
Aspect: molecular function
Evidence codes: IEA electronic annotation; ISO sequence orthology

Genes annotated directly (1):
- erg5 (C-22 sterol desaturase Erg5): enables, IEA; ISO
